(5-Methoxy-chroman-3-yl)-dipropyl-amine
Homo sapiens, Probes & Drugs

Targets (7):
- HTR1A (5-hydroxytryptamine receptor 1A): biochemical pActivity 8.0
- HTR2A (5-hydroxytryptamine receptor 2A): biochemical pActivity 5.01
- ADRA2A (adrenoceptor alpha 2A): biochemical pActivity 5.4
- HTR1B (5-hydroxytryptamine receptor 1B): biochemical pActivity 5.35
- ADRA1A (adrenoceptor alpha 1A): biochemical pActivity 5.46
- DRD1 (dopamine receptor D1): biochemical pActivity 4.0
- DRD2 (dopamine receptor D2): biochemical pActivity 7.07
